GOBP_PROTEIN_METHYLATION
Homo sapiens, MSigDB 2026.2.Hs, GO biological process

protein methylation

Exact source: GO:0006479

Members (25):
ANTKMT ASPSCR1 ATPSCKMT CSKMT EEF2KMT EHMT1 EHMT2 ETF1 GSPT1 KMT5A LCMT1 METTL18 NDUFAF7 NTMT1 PRDM12 PRMT5 RAB6A SETD2 SETD6 SETD7 SMYD2 SNRPB SNRPD3 VCP VCPKMT
